# Interferon-gamma signaling pathway

Organism: Homo sapiens
Source: Enrichr library BioPlanet 2019
Set type: genes taking part in a curated pathway
Resource: https://tripod.nih.gov/bioplanet/

Genes (97):
- AKT1 (AKT serine/threonine kinase 1)
- B2M (beta-2-microglobulin)
- CALM3 (calmodulin 3)
- CAMK2A (calcium/calmodulin dependent protein kinase II alpha)
- CAMK2B (calcium/calmodulin dependent protein kinase II beta)
- CAMK2D (calcium/calmodulin dependent protein kinase II delta)
- CAMK2G (calcium/calmodulin dependent protein kinase II gamma)
- CASP1 (caspase 1)
- CBL (Cbl proto-oncogene)
- CD44 (CD44 molecule (IN blood group))
- CEBPB (CCAAT enhancer binding protein beta)
- CIITA (class II major histocompatibility complex transactivator)
- CISH (cytokine inducible SH2 containing protein)
- CREBBP (CREB binding lysine acetyltransferase)
- CRKL (CRK like proto-oncogene, adaptor protein)
- DAPK1 (death associated protein kinase 1)
- EP300 (EP300 lysine acetyltransferase)
- FCGR1A (Fc gamma receptor Ia)
- FCGR1BP (Fc gamma receptor Ib, pseudogene)
- FRA16A
- GBP1 (guanylate binding protein 1)
- GBP2 (guanylate binding protein 2)
- GBP3 (guanylate binding protein 3)
- GBP4 (guanylate binding protein 4)
- GBP5 (guanylate binding protein 5)
- GBP6 (guanylate binding protein family member 6)
- GBP7 (guanylate binding protein 7)
- HLA-A (major histocompatibility complex, class I, A)
- HLA-B (major histocompatibility complex, class I, B)
- HLA-C (major histocompatibility complex, class I, C)
- HLA-DPA1 (major histocompatibility complex, class II, DP alpha 1)
- HLA-DPB1 (major histocompatibility complex, class II, DP beta 1)
- HLA-DQA1 (major histocompatibility complex, class II, DQ alpha 1)
- HLA-DQA2 (major histocompatibility complex, class II, DQ alpha 2)
- HLA-DQB1 (major histocompatibility complex, class II, DQ beta 1)
- HLA-DQB2 (major histocompatibility complex, class II, DQ beta 2)
- HLA-DRA (major histocompatibility complex, class II, DR alpha)
- HLA-DRB1 (major histocompatibility complex, class II, DR beta 1)
- HLA-DRB3 (major histocompatibility complex, class II, DR beta 3)
- HLA-DRB4 (major histocompatibility complex, class II, DR beta 4)
- HLA-DRB5 (major histocompatibility complex, class II, DR beta 5)
- HLA-E (major histocompatibility complex, class I, E)
- HLA-F (major histocompatibility complex, class I, F)
- HLA-G (major histocompatibility complex, class I, G)
- ICAM1 (intercellular adhesion molecule 1)
- IFI30 (IFI30 lysosomal thiol reductase)
- IFNG (interferon gamma)
- IFNGR1 (interferon gamma receptor 1)
- IFNGR2 (interferon gamma receptor 2)
- IL1B (interleukin 1 beta)
- IRF1 (interferon regulatory factor 1)
- IRF2 (interferon regulatory factor 2)
- IRF3 (interferon regulatory factor 3)
- IRF4 (interferon regulatory factor 4)
- IRF5 (interferon regulatory factor 5)
- IRF6 (interferon regulatory factor 6)
- IRF7 (interferon regulatory factor 7)
- IRF8 (interferon regulatory factor 8)
- IRF9 (interferon regulatory factor 9)
- JAK1 (Janus kinase 1)
- JAK2 (Janus kinase 2)
- MAP2K1 (mitogen-activated protein kinase kinase 1)
- MAP3K1 (mitogen-activated protein kinase kinase kinase 1)
- MAP3K11 (mitogen-activated protein kinase kinase kinase 11)
- MAPK1 (mitogen-activated protein kinase 1)
- MAPK3 (mitogen-activated protein kinase 3)
- MT2A (metallothionein 2A)
- MTOR (mechanistic target of rapamycin kinase)
- NCAM1 (neural cell adhesion molecule 1)
- OAS1 (2'-5'-oligoadenylate synthetase 1)
- OAS2 (2'-5'-oligoadenylate synthetase 2)
- OAS3 (2'-5'-oligoadenylate synthetase 3)
- OASL (2'-5'-oligoadenylate synthetase like)
- PIAS1 (protein inhibitor of activated STAT 1)
- PIAS4 (protein inhibitor of activated STAT 4)
- PIK3CA (phosphatidylinositol-4,5-bisphosphate 3-kinase catalytic subunit alpha)
- PIK3R1 (phosphoinositide-3-kinase regulatory subunit 1)
- PML (PML nuclear body scaffold)
- PRKCD (protein kinase C delta)
- PTAFR (platelet activating factor receptor)
- PTGES2 (prostaglandin E synthase 2)
- PTPN1 (protein tyrosine phosphatase non-receptor type 1)
- PTPN11 (protein tyrosine phosphatase non-receptor type 11)
- PTPN2 (protein tyrosine phosphatase non-receptor type 2)
- PTPN6 (protein tyrosine phosphatase non-receptor type 6)
- RAP1A (RAP1A, member of RAS oncogene family)
- RAP1B (RAP1B, member of RAS oncogene family)
- RAPGEF1 (Rap guanine nucleotide exchange factor 1)
- REG1A (regenerating family member 1 alpha)
- SMAD7 (SMAD family member 7)
- SOCS1 (suppressor of cytokine signaling 1)
- SOCS3 (suppressor of cytokine signaling 3)
- SP100 (SP100 nuclear body protein)
- STAT1 (signal transducer and activator of transcription 1)
- STAT3 (signal transducer and activator of transcription 3)
- SUMO1 (small ubiquitin like modifier 1)
- VCAM1 (vascular cell adhesion molecule 1)
